GO term: MSL complex
Species: Macaca mulatta
Database: Gene Ontology annotations
Description: A histone acetyltransferase complex that catalyzes the acetylation of a histone H4 lysine residue at position 16. In human, it contains the catalytic subunit MOF, and MSL1, MSL2 and MSL3.
Identifier: GO:0072487
Parent terms: is a H4 histone acetyltransferase complex
Aspect: cellular component
Evidence codes: IBA biological aspect of ancestor; IEA electronic annotation

Genes annotated directly (4):
- KAT8 (lysine acetyltransferase 8): part of, IBA; IEA
- MSL1 (MSL complex subunit 1): part of, IEA; IBA
- MSL2 (MSL complex subunit 2): part of, IEA; IBA
- MSL3 (MSL complex subunit 3): part of, IEA; IBA
